resistance to chemicals: normal (chitosan)
Candida albicans SC5314, Candida Genome Database phenotype annotations

Parent terms: is a resistance to chemicals: normal

Genes whose perturbation gives this phenotype (2):
- CDR1 (ATP-binding cassette multidrug transporter): null, homozygous diploid, classical genetics PMID:38813525
- CDR2 (Cdr2p): null, homozygous diploid, classical genetics PMID:38813525
